# ZNF32 (zinc finger protein 32)

Organism: Homo sapiens
Source: ChEA3 tissue library, skin
Content: genes co-expressed with the factor in samples of this tissue

Co-expressed genes (300):
RP11-88H1.1, RP11-108M12.2, RP11-144C15.2, SMIM43, ALKBH3, AC079305.5, RP11-741G21.1, TXNP2, RP11-267N12.2, OR7E55P, RRP9, RPL17P11, KRT18P3, BTF3P8, PHETA2, COX6B1P4, KRT18P37, KRT18P10, RP1-91J24.1, AP000361.2, RP11-536C10.12, OR7E66P, FAIM, EID2B, CTD-2561J22.3,
THAP2, RP11-546B8.3, RPS23P9, SMARCE1P2, KRT18P11, RPS15AP24, EIF4BP8, CATSPER2, GTF2IP7, IKBKE, RP11-36C20.1, TXNL4B, NBPF26, FUCA2, SLU7, ZNF502, COX6A1P3, RPL35AP26, C4B_2, GART, IFT43, TRIM2, GJD4, RBFA, EIF4BP6,
RP11-422P24.9, KRT18P55, CENPS-CORT, RRP36, RPL21P65, OR7E38P, TACO1, LENG1, RPL30P11, TMCO1, DEFB122, TMEM219, WDR45, DXO, RP11-687F6.4, PSMG1, RPS26P21, RP11-325E5.4, RPL21P134, DPH7, JMJD8, ALKBH4, MYBPC3, MATN3, RP13-582O9.6,
ANKDD1A, NDE1P2, KRT18P4, MRPL15, QDPR, PBOV1, MICU3, AC004383.3, TMEM208, ALG2, RPL4P1, RP11-428G5.7, C4B, CTD-2290C23.2, RP11-115L11.1, ILDR1, YWHAEP7, AC068724.1, IFT172, SEPTIN12, RP11-709A23.2, PRAM1, RP11-67P15.1, AC010412.1, AC022405.1,
CTC-498M16.3, RPL21P71, C12orf71, CCDC28A, RP11-388M20.7, AC016142.1, AC104981.1, AL133335.1, HACD1, PRRX2, RP11-270L13.1, SERPINB6, USP9YP4, TMEM239, RPL34P34, AP001052.1, THTPA, CENPBD1P, PMCHL1, BANF1, AC005336.5, TFIP11, ENKD1, AC020983.5, MRPS23,
MYL12B, RP11-181C21.4, BOLA2P1, DPY30, OR10V3P, CTD-2192J16.20, GLRX, LY6G5C, NDUFAB1, PLPP5, CISD1, UBA7, XXYLT1, ZNF486, PSG10P, LRRC47, NDUFS6, HNRNPA1P41, DMAC2, RPL7AP30, ANKRD39, NKIRAS2, MRPL2, AC011380.8, SLIRP-OT1,
MYL6P1, TMUB2, TIMM8B, IL10, FXN, VENTX, CLU, KRT18P41, EIF4BP7, ZP2, AC012501.3, CIAO2B, RP11-339A7.1, MCU, COX6A1, GAPDHP60, MRPS12, AC006386.1, AC012005.1, HSP90B3P, RP11-64K12.1, DNAJC12, RP11-449H3.2, KIRREL3, RP11-480I12.9,
RPL21P75, STT3A, NDUFV2P1, MROH7-TTC4, CHURC1-FNTB, NPM1P5, PATE2, FAM161B, RPL21P119, VDAC2, COX7A1, NDUFB11, ESRRB, AC027612.6, KRT18P59, RP11-217O12.1, RPL3P9, SUGT1P3, RP11-215A21.2, NDUFA11, RBPMS, MSANTD1, AL137860.1, TMEM230, MRPL54,
CTD-2061E19.1, PPIB, RPL9P18, EIF3D, NAA38, AC055733.1, SLC38A3, UBXN2B, AC074019.2, CENPBD2P, SLC22A15, HINT1, DIPK1A, ZNF771, VAMP4, OR7A17, RP4-612B15.2, ARMCX2, BSND, SH3RF1, MNS1, RP5-878I13.1, MRPL33, CTD-2550O8.7, CCL15,
VKORC1, ERICH5, ATRAID, EIF3EP2, WDR83, PHKG2, RP11-38C17.1, GAPDHP1, KRT18P20, RPS12P2, LGALS1, UQCRBP1, PSG5, TEN1, KRT18, LRRC7, TXN2, RP11-819M15.2, TMEM186, ATP6V1G1P4, NDUFV2, RPL23AP57, GPAA1P2, RPL23AP24, TBCA,
PPP1R11, RPS11P6, RP11-339B9.1, RPL34P1, MED15P9, RP11-122G18.7, RPL17P22, AL596220.1, DTNBP1, RPL7P23, RPL5P8, MTIF3, CCDC159, POLR2I, AL590235.1, WDR83OS, ATOSB, RP11-1012A1.7, GOLT1B, RP11-169K16.8, ITPA, PSMB2, KRT18P45, SLC25A53, ABCG5,
PFDN5, PTMAP8, TRIM39, TMEM59L, OST4, MYL10, AARD, RP11-502F1.2, PIP4P1, MSANTD3, AP5S1, C19orf44, DYRK4, MYL6, SPATA31A7, SPAG8, SYT10, AANAT, FARSB, SLC35G5, RP11-331G2.6, AC007163.1, DAD1, PIN4, AC012454.4
